# GOBP_EMBRYO_IMPLANTATION

Organism: Homo sapiens
Source: MSigDB 2026.2.Hs, GO biological process

embryo implantation

Members (46):
C1QBP ACVR1B IL1B PCSK5 RPL29 PRLR FBLN1 NODAL CALR ACVR1C MSTN MIR21 STC1 BSG MMP2 AGO2 PPARD TPPP3 VEGFA IL11RA FBN2 MIR16-1 EMP2 ACVR2B SYDE1
SPP1 SMAD3 CALCA SOD1 ITGB3 APELA SMURF2 TGFBR1 ACOD1 ARHGDIB SCGB1A1 GJA1 STC2 YTHDF3 MIR15B SMAD2 TIMP1 TRO APLF IGFBP7 FUT7

Exact source: GO:0007566
